Lung v1-L2-Ciliated
Homo sapiens, Enrichr library Azimuth 2023

Set type: marker genes of a cell type
Resource: https://azimuth.hubmapconsortium.org/

Genes (9):
- ANKRD36C (ankyrin repeat domain 36C)
- CAPS (calcyphosine)
- CDHR3 (cadherin related family member 3)
- CIBAR2 (CBY1 interacting BAR domain containing 2)
- CIMIP1 (ciliary microtubule inner protein 1)
- FANK1 (fibronectin type III and ankyrin repeat domains 1)
- MALAT1 (metastasis associated lung adenocarcinoma transcript 1)
- MS4A8 (membrane spanning 4-domains A8)
- SLCO3A1 (solute carrier organic anion transporter family member 3A1)
